# corticotropin-releasing hormone receptor binding

Organism: Canis lupus familiaris
Source: Gene Ontology annotations
Aspect: molecular function
Evidence codes: IBA biological aspect of ancestor; IEA electronic annotation

Binding to a receptor for corticotropin-releasing hormone (CRH), a polypeptide hormone involved in the stress response. It is released by the hypothalamus and stimulates the release of corticotropin by the anterior pituitary gland.

Genes annotated directly (1):
- UCN3 (urocortin 3): enables, IBA; IEA

Further genes annotated to more specific terms (4):
- CRH (corticotropin releasing hormone)
- GNAO1 (G protein subunit alpha o1)
- GNAS (GNAS complex locus)
- UCN (urocortin)

Identifier: GO:0051429
Synonyms: corticotropin releasing factor receptor binding; corticotropin-releasing factor receptor binding; CRF receptor binding; CRH receptor binding; CRHR binding
Parent terms: is a peptide hormone receptor binding; is a neuropeptide receptor binding
Child terms with annotated genes: corticotropin-releasing hormone receptor 1 binding (4); corticotropin-releasing hormone receptor 2 binding (3)
